Gene set: NDUFA12
Species: Homo sapiens
Database: Harmonizome dataset Pathway Commons Protein-Protein Interactions
Description: NADH dehydrogenase (ubiquinone) 1 alpha subcomplex, 12. This gene encodes a protein which is part of mitochondrial complex 1, part of the oxidative phosphorylation system in mitochondria. Complex 1 transfers electrons to ubiquinone from NADH which establishes a proton gradient for the generation of ATP. Mutations in this gene are associated with Leigh syndrome due to mitochondrial complex 1 deficiency. Pseudogenes of this gene are located on chromosomes 5 and 13. Alternative splicing results in multiple transcript variants. [provided by RefSeq, Apr 2012] (NCBI Entrez Gene Database, 55967)
Link: http://www.ncbi.nlm.nih.gov/gene/55967
Set type: interacting protein
Association: protein-protein associations from low-throughput or high-throughput protein-protein interaction data
Measurement: association by data aggregation

Genes (46):
NDUFB10 NDUFA2 NDUFB3 NDUFB9 NDUFS6 NDUFS8 NDUFS5 MDM2 NRF1 UBC NDUFA7 NDUFA11 NDUFV3 NDUFS2 NDUFC2 NDUFA13 NDUFV1 NDUFA6 ATP5PD ATP5F1C NDUFB5 ZNF768 NDUFS3 NDUFB8 NDUFA5
NDUFA9 COX15 CYC1 MPV17 NDUFB7 NDUFS1 NDUFA10 NDUFS7 TAF1 NDUFA8 NDUFB11 ABCD1 ATP5F1B MRPL15 MMGT1 SURF1 NDUFS4 NDUFV2 TOMM22 COXFA4 ERLIN1
